Organism: Caenorhabditis elegans
Source: Gene Ontology annotations
Aspect: biological process
Evidence codes: IBA biological aspect of ancestor

Genes annotated directly (1):
- Y39A1A.22 (Xenotropic and polytropic retrovirus receptor 1 homolog): involved in, IBA

GO term: phosphate ion export across plasma membrane
The directed movement of phosphate ions (Pi) from inside of a cell, across the plasma membrane and into the extracellular region.
Identifier: GO:0180029
Parent terms: is a phosphate ion transmembrane transport; is a export across plasma membrane
